# receptive

Organism: Homo sapiens
Source: Harmonizome dataset GeneRIF Biological Term Annotations
Set type: biological term
Association: gene-biological term associations from literature-supported statements describing functions of genes
Measurement: association by literature curation

Genes (13):
TAP2 HABP2 MIR30B NGFR MIR30D SETBP1 NGF MIR494 MFGE8 UBE3A NFKB1 STAT4 MUC1
